taste receptor activity
Mus musculus, Gene Ontology annotations

Combining with soluble compounds to initiate a change in cell activity. These receptors are responsible for the sense of taste.

Identifier: GO:0008527
Synonyms: gustatory receptor
Parent terms: is a transmembrane signaling receptor activity
Child terms with annotated genes: bitter taste receptor activity (35); sour taste receptor activity (2); sweet taste receptor activity (2)
Aspect: molecular function
Evidence codes: IBA biological aspect of ancestor; IEA electronic annotation; IMP mutant phenotype; ISO sequence orthology; NAS non-traceable author statement; TAS traceable author statement

Genes annotated directly (18):
- Tas1r2 (taste receptor, type 1, member 2): contributes to, IEA; ISO | enables, IEA; ISO
- Tas2r143 (taste receptor, type 2, member 143): enables, NAS PMID:12734386
- Tas2r144 (taste receptor, type 2, member 144): enables, NAS PMID:12734386
- Tas2r113 (taste receptor, type 2, member 113): enables, ISO
- Tas2r137 (taste receptor, type 2, member 137): enables, NAS PMID:12734386; IEA
- Tas2r119 (taste receptor, type 2, member 119): enables, TAS PMID:10761934
- Tas2r105 (taste receptor, type 2, member 105): enables, TAS PMID:10761934; IEA
- Tas2r139 (taste receptor, type 2, member 139): enables, NAS PMID:12734386
- Tas2r134 (taste receptor, type 2, member 134): enables, NAS PMID:12734386
- Ffar4 (free fatty acid receptor 4): enables, IMP PMID:20573884; IBA
- Tas2r140 (taste receptor, type 2, member 140): enables, NAS PMID:12734386; IEA; ISO
- Tas2r138 (taste receptor, type 2, member 138): enables, NAS PMID:12734386
- Tas1r3 (taste receptor, type 1, member 3): contributes to, IEA; ISO | enables, ISO; IEA
- Tas2r135 (taste receptor, type 2, member 135): enables, NAS PMID:12734386
- Tas1r1 (taste receptor, type 1, member 1): enables, ISO
- Tas2r136 (taste receptor, type 2, member 136): enables, NAS PMID:12734386; ISO
- Tas2r108 (taste receptor, type 2, member 108): enables, TAS PMID:10761934
- Tas2r129 (taste receptor, type 2, member 129): enables, ISO

Genes annotated directly: enables, IEA; ISO (9):
Tas2r117, Tas2r125, Tas2r115, Tas2r110, Tas2r109, Tas2r116, Tas2r103, Tas2r120, Tas2r123

Genes annotated directly: enables, IEA (8):
- Tas2r104 (taste receptor, type 2, member 104)
- Tas2r130 (taste receptor, type 2, member 130)
- Tas2r124 (taste receptor, type 2, member 124)
- Tas2r107 (taste receptor, type 2, member 107)
- Tas2r121 (taste receptor, type 2, member 121)
- Tas2r106 (taste receptor, type 2, member 106)
- Tas2r102 (taste receptor, type 2, member 102)
- Tas2r114 (taste receptor, type 2, member 114)

Further genes annotated to more specific terms (6):
Pkd1l3, Pkd2l1, Tas2r118, Tas2r122, Tas2r126, Tas2r131
